# PMC5692555-pnas.1708341114.sd04.xlsx-3TFs No GATA2-gene GATA2

Organism: Homo sapiens
Source: Enrichr library Rummagene transcription factors
Set type: gene sets mined from supplementary tables of open-access papers
Resource: https://rummagene.com/

Genes (411):
ABCB8 ABCC4 ABCG2 ABHD11 ABHD17A ABHD6 ACIN1 ACOX1 ACSF2 ADAM17 ADAM8 ADAMTS1 ADD1 AFAP1 AFAP1L1 AIF1L AKTIP ALDH3B2 ALKBH2 ANGPT4 ANXA2 ANXA2P2 ANXA6 ANXA9 AP2A1
AP5B1 APBB1IP APOB ARFGEF2 ARHGAP10 ARHGAP18 ARHGAP22 ARHGAP40 ARHGEF18 ARID3B ARL11 ATF3 ATG9B ATP6V0A4 ATR ATXN7L1 B3GALNT1 B4GALT1 BAIAP2L1 BAZ1B BCAT1 BCL2L1 BCL9L BFSP1 BHLHE40
BIN1 BIN2 BLCAP BNC1 BRWD1 BSG BSN BTG1 BTG2 BTRC C1QTNF1 C8orf44-SGK3 CAB39 CABIN1 CAMK2G CATSPERG CBX4 CCDC88B CCNL1 CD164 CD274 CD55 CD9 CDCA7 CDH4
CDK3 CDX1 CEBPA CEP55 CERS4 CES1 CES1P1 CFLAR CGN CHD3 CHD7 CHST5 CHST6 CISD1 CITED2 CITED4 CLCN4 CLDN4 CLDN9 CLMP CLTB COL11A2 COL25A1 CORO2A CPE
CPOX CRKL CRPPA CRTAC1 CRYZL1 CSF3R CTDSP1 CXXC5 CYB5R2 CYP19A1 CYP26A1 DAB2 DAG1 DCAF10 DCUN1D3 DDIT4L DDX59 DERA DGLUCY DHX30 DNAJC15 DNMT3A DPP4 DPPA2 DSP
DSTN DTWD2 DUSP5 DYSF EFNA1 ELF3 ELOVL6 ENC1 EPHA4 EPS8 ERGIC1 EXOG EXOSC3 FADS1 FADS2 FAM110A FBLIM1 FBXO22 FBXO32 FBXW11 FER FERMT1 FHL2 FLOT1 FRAT2
FREM2 FSCN1 FST FURIN FZR1 G3BP2 GABRP GALNT6 GATA2 GDF6 GGA1 GJB6 GLB1 GLDN GMEB2 GNG10 GPR157 GPRC5A GRHL2 GRHL3 GSTP1 H2AC4 H2AC8 HAND1 HECTD1
HES1 HEXB HIVEP1 HK1 HMGA1 HMGXB3 HNRNPF HOXC13 HPCAL1 HPDL HS6ST2 HSPB8 HUNK ID1 ID2 IDH1 IDH2 IER3 IFNAR1 IGFBPL1 IL6 INHA IPMK IRF2BPL IRF6
IRS1 ITM2B ITSN1 JAM3 JDP2 KCNJ13 KCTD14 KCTD15 KDM6B KIFC3 KLHL4 KMT5C KPNA1 KRT23 KRT7 LATS1 LAYN LBH LIMK2 LIN28B LYN MAGI1 MAML3 MANBA MAP7
MED15 METAP1 MGME1 MGST3 MMP15 MRPL58 MSX2 MYBL2 MYLK3 MYORG NAALADL2 NF2 NHERF1 NHSL1 NIT2 NMI NOG NTNG1 OBSL1 OLFML1 ORC2 P4HA1 PABIR3 PAK3 PALS1
PCCB PCDH1 PDGFA PDGFB PDZRN4 PEAR1 PGAP1 PHLDB2 PIGV PKIB PLCB1 PLEC PLGRKT PRKAG2 PSMG1 PTGES PTGFRN PTHLH PTPRE PXMP4 QPRT RAB11FIP1 RAB31 RAB33B RAB5C
RAB9A RAD23B RAI14 RALB RALGAPA2 RANBP2 RANBP9 RAPGEF1 RASSF2 RASSF3 RASSF8 RBBP8NL RBFOX2 RBM47 RBPMS REST RHOF RIOX1 RND2 RNF152 RNF213 RPL18 RPL26 RPL26L1 RPRM
S100A10 SAT1 SATB2 SBSPON SCPEP1 SDCBP SDF2L1 SEMA3C SEMA4C SEPTIN9 SERINC2 SFXN5 SGK1 SGK3 SH2B3 SH2D4A SH3BGRL2 SH3TC1 SH3TC2 SHISA5 SIK3 SIPA1L3 SLC16A5 SLC1A5 SLC23A2
SLC29A1 SLC2A14 SLC2A3 SLC35A2 SLC35D1 SLC35E4 SMAD7 SMPDL3A SNURF SNX12 SNX5 SOX7 SP6 SPNS3 SPP1 SPRED2 SPRY4 SRD5A3 STOM STRA6 STRIP2 SULF2 SULT2B1 SUV39H1 SYDE2
SYNPO TACC2 TAFA3 TBC1D22A TBC1D9 TBL1XR1 TFAP2C TFEB THAP1 TIMP4 TINAGL1 TLE2 TLK1 TMC5 TMEM154 TMEM164 TMEM40 TMPPE TMPRSS13 TMPRSS4 TMTC3 TNFAIP8 TNK2 TOM1L1 TP63
TPM1 TRAF4 TRERF1 TRIM8 TRPM1 TRPM6 TSHZ3 TUSC3 UFL1 UPP1 VAMP8 VAT1 VTCN1 VWA5A WARS1 WASHC4 WEE1 WNT3 WNT6 YARS2 YTHDF2 ZBED5 ZBTB1 ZBTB25 ZBTB8A
ZFHX3 ZFTA ZKSCAN2 ZMYND8 ZNF296 ZNF366 ZNF385A ZNF444 ZNF503 ZNF641 ZNF750

Study: PMC5692555
